# Escitalopram Action Pathway

Organism: Homo sapiens
Source: PathWhiz, Enrichment Map gene sets

Genes (30):
ATP1B2 FXYD2 CHRNA4 GRIN1 PCSK2 ATP1B4 CACNB1 ATP1A4 DRD1 ATP1B1 ATP1A1 CACNA2D2 SCN1B ATP1A3 HTR1A SLC6A3 ATP1B3 KCND2 CHRNB2 GRIN2A ADRA1A ATP1A2 OPRM1 SCN10A KCNIP2
SLC6A2 GRIN3A POMC CACNA1A SLC6A4

Identifier: PW000427
